HP_PANCYTOPENIA
Homo sapiens, MSigDB 2026.2.Hs, Human Phenotype Ontology

Pancytopenia. An abnormal reduction in numbers of all blood cell types (red blood cells, white blood cells, and platelets). [https://orcid.org/0000-0002-0736-9199]

Exact source: HP:0001876

Members (143):
ACBD6, ACD, ACP5, ADA2, AK2, ALPK1, AMN, ANAPC1, APTX, ASXL1, ATR, BACH2, BCOR, CA2, CALR, CBL, CD27, CIITA, CLPB, COG6, COQ2, CUBN, DCLRE1B, DHFR, DKC1,
DNAJC21, DNASE2, DPP9, DUT, EFL1, ELANE, EXOC3L2, FAAP100, FANCA, FANCB, FANCC, FANCD2, FANCE, FARSB, FIP1L1, GALE, GATA2, GBA1, GFI1, GNAS, HAVCR2, HLA-DRB1, HOXA11, IFIH1, IFNG,
IKZF1, IRF2BP2, ITCH, ITK, ITPR3, IVD, JAK2, LIG4, LMBRD1, LRBA, LYST, MAN2B1, MMAA, MMAB, MPL, MRPS7, MTHFD1, MTRR, NABP1, NAXD, NBN, NHEJ1, NHP2, NLRC4, NOP10,
NPM1, NRAS, NUMA1, OSTM1, PALB2, PCCA, PCCB, PIGA, PLD4, PML, PRF1, PRKAR1A, PSKH1, PSMB9, PSTPIP1, PTCRA, PTPRC, RAB27A, RAC2, RAP1B, RARA, RECQL4, RFX5, RFXANK, RFXAP,
RNASEH2A, RPA1, RPL17, RUNX1, SAMD9, SAMD9L, SARS2, SBDS, SCARB2, SF3B1, SH2D1A, SLC46A1, SLX4, SMAD4, SMARCAL1, SP110, SPOUT1, SRP19, SRP54, SRP72, SRSF2, STAT3, STAT5B, STN1, TALDO1,
TBL1XR1, TCF3, TCIRG1, TCN2, TERC, TERT, TET2, THPO, TINF2, TMEM63B, TNFRSF4, TNFRSF9, TNFSF11, UBE2T, WRAP53, XIAP, ZBTB16, ZNF699
